Gene list: STK24
Species: Homo sapiens
Database: Harmonizome dataset KEA Substrates of Kinases
Description: serine/threonine kinase 24. This gene encodes a serine/threonine protein kinase that functions upstream of mitogen-activated protein kinase (MAPK) signaling. The encoded protein is cleaved into two chains by caspases; the N-terminal fragment (MST3/N) translocates to the nucleus and promotes programmed cells death. There is a pseudogene for this gene on chromosome X. Alternative splicing results in multiple transcript variants. [provided by RefSeq, Nov 2013] (NCBI Entrez Gene Database, 8428)
Link: http://www.ncbi.nlm.nih.gov/gene/8428
Set type: kinase
Association: substrate-kinase associations from low-throughput or high-throughput phosphoproteomics data
Measurement: association by data aggregation

Genes (3):
RHOA, STK24, STK38L
